Transcription factor: MKX (mohawk homeobox)
Species: Homo sapiens
Database: ChEA3 tissue library, heart
Content: genes co-expressed with the factor in samples of this tissue

Co-expressed genes (300):
KCNK2, SCRG1, SERPINB7, XKR3, POSTN, CHRNA1, MYMK, RP11-255I10.1, LCE3A, IL20RB, IL26, EN1, FOXE1, SULF1, HOXC8, ATF5, HOXC5, ACAN, COMP, RP11-310H4.6, RP11-495P10.9, TGFBI, Z69890.1, COL12A1, PTGFR,
ABI3BP, RP11-443P15.2, TGM5, CHRNG, PAPPA2, PLEKHG4, MOCOS, MYOD1, ZG16B, KCNJ9, MDGA1, HOXC4, KRT34, KCNMA1, LPAR1, MMP3, COL11A1, ISLR, CRLF1, ARHGAP20, SH2D4A, CMKLR2, AKR1B10, TRGV7, MFAP5,
LOX, SCN9A, HTRA1, ATP10A, SSTR1, C11orf87, PTX3, CTSK, FSTL1, ZSWIM2, ITGBL1, ULBP1, SDHDP6, SKAP2, KIRREL3, CNOT6LP1, SNX25, KRT14, PRSS12, RP11-834C11.12, C1QTNF3, KLHDC7B, THEMIS, SRY, ABHD4,
AP000322.53, CH507-396I9.3, RP11-420L9.2, NGEF, NLRP10, ADM2, RP11-438L7.3, TIMP2, NMI, LURAP1L, TRIB3, DDR2, AC009336.19, MEDAG, CBLN3, RGMB, CD248, TMEM59L, MYOG, DMGDH, RP4-800G7.2, TBC1D2, MMP17, XPOT, OSBPL3,
RP11-49I11.2, PI16, CNGA3, SBDSP1, EMP1, COPZ2, SSC5D, ADAMTSL1, MYBPH, GRAMD2B, ALDH1L2, TRPA1, LIMA1, ASPHD2, SLAMF9, VEGFC, SLC1A5, NRBF2, HOXA5, TMEM17, GLB1L, GARS1, GSDME, HOXC9, PKD2,
SCN8A, ALCAM, AC138969.4, ARHGEF2, SLC25A43, LRRN4CL, NQO1, PIGY, TCEA1, ADGRA1, UNC93B3, GALNT12, SLFN5, OR10A6, TMEM200A, FKBP9, FAP, PHEX, RP11-48O20.5, AZI2, SEMA3C, SPARC, SERPINE2, ACVR1, SLC31A2,
SYBU, RUNX1, GTPBP2, LOXL2, ADPRM, RAB23, PRRX1, KCTD16, SCUBE3, RP11-195C7.3, RP11-115L11.1, INHBA, ADAMTS2, EHBP1, ATL1, GLT8D1, SRXN1, SPOCK1, ITGA11, PTGER1, MYOF, RNASEH2CP1, CD44, GBP3, WARS1,
RAP1GDS1, VGLL3, COL16A1, NSMAF, FBN1, HSPA8P4, FAS, IGFBP6, MIOX, TMEM47, LACC1, SLC35B3, SLC1A4, FIBIN, CSGALNACT2, ZIC4, HOXA2, PSORS1C2, RP11-432B6.3, SLC12A8, CNST, HRH1, ACTG1P20, RABGEF1, CTD-3199J23.6,
NTM, DAB2, MAP1A, TMEM267, CDKN1A, FBLL1, AL022067.1, CLEC18B, MC4R, MYH15, PARVA, AC226119.4, CALD1, DUX4L26, MCFD2, SARS1, CALU, GTF2IP9, PXDC1, SNX9, LOXL4, EMP3, PJVK, SERAC1, KRT33B,
PTPRH, SLC39A6, KCND2, AC234582.1, BTD, EDA2R, GPX8, SPIN3, XG, NNMT, PODNL1, POLH, PENK, EDIL3, LINC00933, SPATA9, PLAC8L1, TRIM25, SH3RF1, SLC7A11, RP11-49I11.3, CFAP300, TMSB4XP2, DCTD, SGTB,
NT5E, RP11-339B21.8, MSTN, RTN4, PIGK, DUSP14, BZW1P2, PSAT1, CERCAM, RP11-111F5.2, STX2, LTBP2, RP1-199J3.5, LRRC71, SLC22A15, RNF6, TWF1, DOK5, HNRNPA1P59, PAX7, COL8A2, THBS2, CARS1, CLEC18A, TRGV8,
ANXA1, IARS1, MAMDC2, MARVELD1, DNAI3, TAFA5, C1orf198, DDIT3, SLC9D1, GDF15, TMEM43, MUC1, TPBG, MYO1B, CTIF, SEC24D, CTSA, SESN2, TBC1D2B, JHY, LRP1, CCDC80, PDGFRB, RBM43, TMEM268
